Organism: Homo sapiens
Source: Harmonizome dataset DisGeNET Gene-Disease Associations
Set type: disease
Association: gene-disease associations curated from genetic association studies
Measurement: genetic association by data aggregation from genome-wide association and other genetic association studies

Genes (38):
ANP32B, ARVCF, BTD, CARMIL2, CIB1, COMT, CXCL8, ELAPOR2, EPGN, GABPA, GP1BB, GRM3, HIRA, HPGD, IL17A, IL1A, IL1B, IL7, JMJD1C, MAST4, MCCC2, MPZL3, NFE2L2, PIK3CA, POMC,
RBM8A, RREB1, SEC24C, SLCO2A1, TBX1, TMC6, TMC8, TNF, TNFSF13, TRAF3IP2, UFD1, XPA, ZNF750

Set: Seborrheic Dermatitis
A dermatitis that is an inflammatory skin condition resulting in flaky, white to yellowish scales on oily areas such as the scalp or inside the ear, which is caused due to a combination of an over production of skin oil and irritation from a yeast Malassezia furfur. The symptoms include itching, skin lesions and scales, redness, plaques and hair loss. (Human Disease Ontology, DOID_8741)
Link: https://www.disgenet.org/browser/0/1/0/C0036508
